Organism: Xenopus tropicalis
Source: Gene Ontology annotations
Aspect: biological process
Evidence codes: IBA biological aspect of ancestor; IEA electronic annotation

Genes annotated directly (2):
- mttp (microsomal triglyceride transfer protein, gene 1): involved in, IBA
- mttp.2 (microsomal triglyceride transfer protein, gene 2): involved in, IBA

Genes annotated directly: acts upstream of or within, IEA (10):
- apol3 (apolipoprotein L3)
- apoa5 (apolipoprotein A5)
- apoa1 (apolipoprotein A-I)
- apoa4 (apolipoprotein A4)
- apold1 (apolipoprotein L domain containing 1)
- LOC101730424 (apolipoprotein L6)
- apoe (apolipoprotein E)
- LOC101734993 (apolipoprotein L3-like)
- apol6 (apolipoprotein L6)
- apoc1 (apolipoprotein C-I)

Further genes annotated to more specific terms (2):
- acbd6 (acyl-CoA binding domain containing 6)
- selenok (selenoprotein K)

GO term: lipoprotein metabolic process
The chemical reactions and pathways involving any conjugated, water-soluble protein in which the covalently attached nonprotein group consists of a lipid or lipids.
Identifier: GO:0042157
Synonyms: lipoprotein metabolism
Parent terms: is a protein metabolic process
Child terms with annotated genes: lipoprotein biosynthetic process (2)
